ACTR1B (Homo sapiens): relations recorded in curated interaction databases

ACTR1B interacts with AATK (IntAct/BioGRID) [PMID 35384245]; ACTA1 (IntAct/HPRD) [PMID 12857853]; ACTB (IntAct) [PMID 12857853]; ACTC1 (BioGRID) [PMID 30890647]; ACTG1 (BioGRID) [PMID 35271311]; ACTR10 (IntAct/BioGRID) [PMID 22863883, 26186194, 26344197, 28514442, 33961781]; ACTR1A (IntAct/BioGRID) [PMID 20360068, 22863883, 22939629, 26186194, 28514442, 33961781 and 1 more]; AKAP9 (BioGRID) [PMID 17332742]; AKR7A2 (BioGRID) [PMID 33961781]; ANLN (BioGRID) [PMID 31586073]; APP (BioGRID) [PMID 21832049]; ATF1 (BioGRID) [PMID 29884807]; BMERB1 (IntAct/BioGRID) [PMID 28514442, 33961781]; C3orf62 (IntAct) [PMID 35016035]; C4BPB (IntAct/BioGRID) [PMID 28514442]; CAMK1 (IntAct/BioGRID) [PMID 32707033]; CAPZA1 (BioGRID) [PMID 33961781]; CAPZA2 (IntAct/BioGRID) [PMID 26186194, 28514442, 33961781]; CAPZB (IntAct/BioGRID) [PMID 28514442, 33961781, 35271311]; CCAR1 (BioGRID) [PMID 26344197]; CCL4 (BioGRID) [PMID 33961781]; CCL4L1 (BioGRID) [PMID 33961781]; CCL4L2 (BioGRID) [PMID 33961781]; CCT2 (IntAct/BioGRID) [PMID 26186194, 26344197, 28514442, 33961781, 35271311]; CCT3 (IntAct/BioGRID) [PMID 26186194, 28514442, 33961781].
ACTR1B interacts with CCT4 (BioGRID) [PMID 26186194, 33961781]; CCT5 (BioGRID) [PMID 33961781]; CCT6A (BioGRID) [PMID 26186194, 33961781]; CCT6B (BioGRID) [PMID 26186194, 33961781]; CCT7 (IntAct/BioGRID) [PMID 26186194, 28514442, 33961781]; CDC5L (BioGRID) [PMID 17332742]; CDCA5 (BioGRID) [PMID 31010829]; CHD3 (IntAct/HPRD) [PMID 16169070]; CHMP4C (BioGRID) [PMID 31586073]; CIT (BioGRID) [PMID 31586073]; CLIP1 (BioGRID) [PMID 35271311]; COPB2 (BioGRID) [PMID 35831314]; CPVL (BioGRID) [PMID 33961781]; CSNK2B (IntAct/BioGRID) [PMID 21900206]; CSPP1 (IntAct/BioGRID) [PMID 26186194, 28514442]; CST1 (BioGRID) [PMID 36369321]; CUL3 (IntAct/BioGRID) [PMID 21145461]; CYFIP1 (BioGRID) [PMID 26344197]; CYLD (BioGRID) [PMID 27591049]; DCTN1 (IntAct/BioGRID/HPRD) [PMID 12857853, 26186194, 26344197, 26638075, 28514442, 33961781]; DCTN2 (IntAct/BioGRID) [PMID 22863883, 22939629, 26186194, 26344197, 27173435, 28514442 and 3 more]; DCTN3 (IntAct/BioGRID) [PMID 22939629, 26186194, 28514442, 33961781]; DCTN4 (IntAct/BioGRID) [PMID 22863883, 26186194, 26344197, 28514442, 28718761, 33961781]; DCTN5 (IntAct/BioGRID) [PMID 26186194, 26344197, 28514442, 33961781, 35831314]; DCTN6 (IntAct/BioGRID) [PMID 26186194, 28514442, 33961781].
ACTR1B interacts with DDX20 (BioGRID) [PMID 23221635]; DEFB127 (IntAct/BioGRID) [PMID 28514442, 33961781]; DUSP13A (BioGRID) [PMID 27432908]; DUSP13B (BioGRID) [PMID 27432908]; DUSP4 (BioGRID) [PMID 27432908]; DYNC1I2 (BioGRID) [PMID 28718761, 35271311]; DYNC1LI1 (BioGRID) [PMID 35271311]; ECT2 (BioGRID) [PMID 31586073]; EWSR1 (BioGRID) [PMID 29884807]; FUS (BioGRID) [PMID 29884807]; G3BP1 (BioGRID) [PMID 26777405]; GEMIN2 (BioGRID) [PMID 23221635]; GEMIN4 (BioGRID) [PMID 23221635]; GEMIN5 (BioGRID) [PMID 23221635]; GEMIN6 (BioGRID) [PMID 23221635]; GEMIN7 (BioGRID) [PMID 23221635]; GEMIN8 (BioGRID) [PMID 23221635]; GPS2 (IntAct/BioGRID) [PMID 28514442]; GSN (IntAct/BioGRID) [PMID 26186194, 28514442, 33961781]; HEXIM1 (BioGRID) [PMID 29845934]; HTT (IntAct) [PMID 32814053]; KDM2A (BioGRID) [PMID 26344197]; KIF20A (BioGRID) [PMID 31586073]; KLHL2 (IntAct/BioGRID) [PMID 28514442, 33961781]; KPNA4 (BioGRID) [PMID 26344197].
ACTR1B interacts with LARP7 (BioGRID) [PMID 29845934]; LMNB1 (BioGRID) [PMID 22863883]; LRRK2 (IntAct) [PMID 24725412]; MAPK6 (IntAct/BioGRID) [PMID 21900206]; MAPRE1 (BioGRID) [PMID 35271311]; MAPT (IntAct) [PMID 35063084]; MATR3 (BioGRID) [PMID 29884807, 35831314]; MCM4 (BioGRID) [PMID 35831314]; MCM7 (BioGRID) [PMID 35831314]; MEN1 (BioGRID) [PMID 35850772]; MEPCE (BioGRID) [PMID 29845934]; MIS18A (IntAct/BioGRID) [PMID 28514442]; MYC (BioGRID) [PMID 29467282]; NASP (BioGRID) [PMID 35831314]; NGEF (IntAct/BioGRID) [PMID 28514442, 33961781]; NINL (BioGRID) [PMID 26485645]; PACSIN3 (BioGRID) [PMID 26344197]; PDCL3 (IntAct/BioGRID) [PMID 26186194, 28514442, 33961781, 35271311]; PDGFD (IntAct/BioGRID) [PMID 28514442, 33961781]; PHKA1 (BioGRID) [PMID 33961781]; PLEKHA4 (BioGRID) [PMID 31091453]; PRKN (BioGRID) [PMID 35256949]; PRNP (BioGRID) [PMID 36543142]; PRPF39 (BioGRID) [PMID 29051543]; RAB11A (IntAct/BioGRID) [PMID 29568061].
ACTR1B interacts with RABEP1 (BioGRID) [PMID 22863883]; RIC8A (IntAct/BioGRID) [PMID 28514442]; RIOK1 (BioGRID) [PMID 21081503]; RNF181 (BioGRID) [PMID 29511261]; RPS19BP1 (IntAct/BioGRID) [PMID 28514442]; RPS6KA2 (BioGRID) [PMID 33961781]; SCCPDH (IntAct/BioGRID) [PMID 26186194, 28514442, 33961781]; SCIN (IntAct/BioGRID) [PMID 26186194, 28514442, 33961781]; SCYL1 (BioGRID) [PMID 26344197]; SEH1L (BioGRID) [PMID 22863883]; SF3B2 (BioGRID) [PMID 35831314]; SMAD6 (BioGRID) [PMID 9436979]; SMC2 (BioGRID) [PMID 35831314]; SMN1 (BioGRID) [PMID 23221635]; SMN2 (BioGRID) [PMID 23221635]; SND1 (BioGRID) [PMID 17632523]; SNRNP70 (BioGRID) [PMID 31805275]; SNRPC (BioGRID) [PMID 29884807]; STRAP (BioGRID) [PMID 23221635]; TAF15 (BioGRID) [PMID 29884807]; TCP1 (BioGRID) [PMID 33961781]; TK1 (IntAct/BioGRID) [PMID 21900206]; TOP3B (BioGRID) [PMID 34709727]; TRIM25 (BioGRID) [PMID 29117863]; TRIM67 (BioGRID) [PMID 36215168].
ACTR1B interacts with TWF1 (IntAct/BioGRID) [PMID 20360068, 32707033]; UQCRH (IntAct/BioGRID) [PMID 28514442, 33961781]; VIRMA (BioGRID) [PMID 29507755]; ZDHHC17 (IntAct/BioGRID) [PMID 24705354]; ZRANB1 (BioGRID) [PMID 35944360]; ZW10 (BioGRID) [PMID 26344197].